Set: PMC8026967 F3
Species: Homo sapiens
Database: Enrichr library PFOCR Pathways 2023
Study: PMC8026967
Set type: genes read from a pathway figure of a published paper
Resource: https://pfocr.wikipathways.org/

Genes (22):
BRCA1 BRCA2 BRIP1 ERCC4 FAAP100 FAAP20 FAAP24 FANCA FANCB FANCC FANCD2 FANCE FANCG FANCI FANCL FANCM PALB2 RAD51 RAD51C RFWD3 SLX4 XRCC2
